# Ganglioside GT3 (d18:0/25:0)

Organism: Homo sapiens
Source: Harmonizome dataset HMDB Metabolites of Enzymes
Set type: metabolite
Association: protein-metabolite associations by manual literature curation
Measurement: association by literature curation

Genes (39):
- B3GALT5 (beta-1,3-galactosyltransferase 5)
- B3GNT5 (UDP-GlcNAc:betaGal beta-1,3-N-acetylglucosaminyltransferase 5)
- CD1A (CD1a molecule)
- CD1B (CD1b molecule)
- CD1C (CD1c molecule)
- CD1D (CD1d molecule)
- CD1E (CD1e molecule)
- CPTP (ceramide-1-phosphate transfer protein)
- GBA2 (glucosylceramidase beta 2)
- GBGT1 (globoside alpha-1,3-N-acetylgalactosaminyltransferase 1 (FORS blood group))
- GLTP (glycolipid transfer protein)
- GLTPD2 (glycolipid transfer protein domain containing 2)
- GM2A (ganglioside GM2 activator)
- GPAA1 (glycosylphosphatidylinositol anchor attachment 1)
- LBP (lipopolysaccharide binding protein)
- NPC2 (NPC intracellular cholesterol transporter 2)
- PIGA (phosphatidylinositol glycan anchor biosynthesis class A)
- PIGB (phosphatidylinositol glycan anchor biosynthesis class B)
- PIGC (phosphatidylinositol glycan anchor biosynthesis class C)
- PIGF (phosphatidylinositol glycan anchor biosynthesis class F)
- PIGG (phosphatidylinositol glycan anchor biosynthesis class G (EMM blood group))
- PIGH (phosphatidylinositol glycan anchor biosynthesis class H)
- PIGK (phosphatidylinositol glycan anchor biosynthesis class K)
- PIGL (phosphatidylinositol glycan anchor biosynthesis class L)
- PIGM (phosphatidylinositol glycan anchor biosynthesis class M)
- PIGN (phosphatidylinositol glycan anchor biosynthesis class N)
- PIGO (phosphatidylinositol glycan anchor biosynthesis class O)
- PIGP (phosphatidylinositol glycan anchor biosynthesis class P)
- PIGQ (phosphatidylinositol glycan anchor biosynthesis class Q)
- PIGS (phosphatidylinositol glycan anchor biosynthesis class S)
- PIGT (phosphatidylinositol glycan anchor biosynthesis class T)
- PIGU (phosphatidylinositol glycan anchor biosynthesis class U)
- PIGV (phosphatidylinositol glycan anchor biosynthesis class V)
- PIGW (phosphatidylinositol glycan anchor biosynthesis class W)
- PIGX (phosphatidylinositol glycan anchor biosynthesis class X)
- PIGY (phosphatidylinositol glycan anchor biosynthesis class Y)
- PIGZ (phosphatidylinositol glycan anchor biosynthesis class Z (Gwada blood group))
- PLEKHA8 (pleckstrin homology domain containing A8)
- PLEKHA8P1 (pleckstrin homology domain containing A8 pseudogene 1)

Link: http://www.hmdb.ca/metabolites/HMDB12064
